Gene set: PMC4378994-pone.0116668.s005.xlsx-miR103 Vs Neg1 216 Genes up-Symbol
Species: Homo sapiens
Database: Enrichr library Rummagene signatures
Study: PMC4378994
Set type: gene sets mined from supplementary tables of open-access papers
Resource: https://rummagene.com/

Labelled up (188):
ACLY, ADAM9, ADH5, ALDH1B1, ANGPT1, ANKLE2, ANKRD46, ANLN, ARL1, ATP6V1C1, ATP9A, AURKA, B4GALT1, BMPER, BUB3, CADM1, CAPRIN1, CCDC80, CD59, CDK19, CEACAM1, CEACAM5, CEACAM6, CEACAM7, CHSY3,
CLIP4, CNOT7, CNST, COG3, COL11A1, COL4A2, CORO1C, CRK, CRY1, CTNNAL1, CTPS1, DACT1, DDX10, DDX18, DERL1, DHX40, DHX9, DIO2, DOCK10, DPY19L1, DRAM1, DSP, EGR2, ELOA, EOGT,
EP400, ERCC5, ESYT2, ETS1, FAM217B, FAT1, FILIP1L, FLNB, FNDC3A, G3BP2, GABPA, GBP1, GBP2, GBP3, GOLT1B, GOPC, GRB10, GREM1, HEATR5B, HIF1A, HMGCR, IFIT2, IL7R, ILF3, ITGA1,
ITPRID2, KATNAL1, KCNMA1, KIF23, KIF5B, KLC1, KLHL9, LZTFL1, MAMDC2, MAP2K4, MAP3K20, MAPK1IP1L, MARCHF4, MBTPS1, MCFD2, MET, MMP1, MSRB3, MTAP, MYO1B, MYO9A, NCAPD2, NCEH1, NCKAP1, NEDD4,
NEK6, NEK7, NET1, NGRN, NOX4, NRBF2, NT5E, NTM, NUDT21, NUP153, NUP205, PAQR3, PCSK7, PDIA4, PITRM1, PLAT, PLOD2, PLS3, POLR2B, POSTN, PPP1CB, PPP3CB, PRRC1, PRRC2C, PSG1,
PSG3, PSG4, PSG6, PSG7, PSG8, PSG9, PTGS1, PTPN1, PTPN13, RASA1, RCC2, RIOK3, RNF150, RPRD1A, RUNX1, SCAF11, SEL1L3, SERPINB7, SGCD, SH3RF1, SHROOM2, SKIC3, SLC25A24, SLC30A7, SLC36A1,
SLC39A14, SLF2, SLK, SMAP1, SOCS5, SORT1, SPIRE1, SRPRA, SSR3, STAG2, STAT1, STMN1, STT3B, STX12, STX3, TARS1, TBL1XR1, TDG, TEX2, TLN1, TOMM20, TPM1, TRAF5, TSPAN2, TTL,
TXNRD1, U2SURP, UBE2G1, VAMP7, VLDLR, WDFY1, WDR1, WSB1, XYLT1, YOD1, YTHDF3, ZNHIT6, ZSWIM4
